putrescine biosynthetic process
Aspergillus nidulans FGSC A4, Gene Ontology annotations

The chemical reactions and pathways resulting in the formation of putrescine, 1,4-diaminobutane; putrescine can be synthesized from arginine or ornithine and is the metabolic precursor of spermidine and spermine.

Identifier: GO:0009446
Synonyms: putrescine anabolism; putrescine biosynthesis; putrescine formation; putrescine synthesis
Parent terms: is a polyamine biosynthetic process; is a putrescine metabolic process
Aspect: biological process
Evidence codes: IBA biological aspect of ancestor

Genes annotated directly (3):
- ANIA_03846 (ornithine decarboxylase): involved in, IBA
- ANIA_06869 (agmatinase): involved in, IBA
- ANIA_07669 (agmatinase): involved in, IBA
